GO term: superoxide-generating NAD(P)H oxidase activity
Species: Xenopus tropicalis
Database: Gene Ontology annotations
Description: Catalysis of the reaction: NAD(P)H + O2 = NAD(P)H + O2-.
Identifier: GO:0016175
Parent terms: is a oxidoreductase activity, acting on NAD(P)H, oxygen as acceptor
Aspect: molecular function
Evidence codes: IBA biological aspect of ancestor; IEA electronic annotation

Genes annotated directly (7):
- cyba (cytochrome b-245 alpha polypeptide): contributes to, IBA
- cybb (cytochrome b-245, beta polypeptide): enables, IBA
- duox1 (dual oxidase 1): enables, IEA; IBA
- duox2 (dual oxidase 2): enables, IEA; IBA
- nox1 (NADPH oxidase 1): enables, IBA
- nox4 (NADPH oxidase 4): enables, IEA; IBA
- nox5 (NADPH oxidase, EF-hand calcium binding domain 5): enables, IBA
